Gene list: PMC9327741-Table 1.xlsx-Table S4 UP By IL-6-Unnamed 4
Species: Homo sapiens
Database: Enrichr library Rummagene signatures
Study: PMC9327741
Set type: gene sets mined from supplementary tables of open-access papers
Resource: https://rummagene.com/

Labelled up (85):
- MIMS1 (mitochondrial inner membrane structural 1)
- PYCR1 (pyrroline-5-carboxylate reductase 1)
- MNDA (myeloid cell nuclear differentiation antigen)
- PDCD11 (programmed cell death 11)
- NR2F6 (nuclear receptor subfamily 2 group F member 6)
- PHF11 (PHD finger protein 11)
- NAT10 (N-acetyltransferase 10)
- LY96 (lymphocyte antigen 96)
- HYAL2 (hyaluronidase 2)
- ZDHHC9 (zDHHC palmitoyltransferase 9)
- PLD6 (phospholipase D family member 6)
- FRMD4B (FERM domain containing 4B)
- NIFK (nucleolar protein interacting with the FHA domain of MKI67)
- GAR1 (GAR1 ribonucleoprotein)
- EIF4EBP1 (eukaryotic translation initiation factor 4E binding protein 1)
- LYAR (Ly1 antibody reactive)
- DDX21 (DExD-box helicase 21)
- CRACR2A (calcium release activated channel regulator 2A)
- LYRM4 (LYR motif containing 4)
- CRIP2 (cysteine rich protein 2)
- FXN (frataxin)
- AOPEP (aminopeptidase O (putative))
- CYBC1 (cytochrome b-245 chaperone 1)
- SCO2 (synthesis of cytochrome C oxidase 2)
- MMAB (metabolism of cobalamin associated B)
- TM9SF3 (transmembrane 9 superfamily member 3)
- CYB561 (cytochrome b561)
- DUSP23 (dual specificity phosphatase 23)
- NTPCR (nucleoside-triphosphatase, cancer-related)
- GRK5 (G protein-coupled receptor kinase 5)
- SIGMAR1 (sigma receptor chaperone 1)
- RPF2 (ribosome production factor 2 homolog)
- NLE1 (notchless homolog 1)
- SREBF1 (sterol regulatory element binding transcription factor 1)
- DNPEP (aspartyl aminopeptidase)
- TARS1 (threonyl-tRNA synthetase 1)
- COA7 (cytochrome c oxidase assembly factor 7)
- ALG3 (ALG3 alpha-1,3- mannosyltransferase)
- TMA16 (translation machinery associated 16 homolog)
- PPP1R18 (protein phosphatase 1 regulatory subunit 18)
- CD320 (CD320 molecule)
- PAK1IP1 (PAK1 interacting protein 1)
- EPC2 (enhancer of polycomb 2)
- CMPK2 (cytidine/uridine monophosphate kinase 2)
- HIF1A (hypoxia inducible factor 1 subunit alpha)
- LAG3 (lymphocyte activating 3)
- SLC39A4 (solute carrier family 39 member 4)
- TIMM9 (translocase of inner mitochondrial membrane 9)
- IFI35 (interferon induced protein 35)
- SECTM1 (secreted and transmembrane 1)
- PPA1 (inorganic pyrophosphatase 1)
- ACSL5 (acyl-CoA synthetase long chain family member 5)
- NHP2 (NHP2 ribonucleoprotein)
- YIF1A (Yip1 interacting factor homolog A, membrane trafficking protein)
- PTRH2 (peptidyl-tRNA hydrolase 2)
- MRTO4 (MRT4 homolog, ribosome maturation factor)
- PPP1R14B (protein phosphatase 1 regulatory inhibitor subunit 14B)
- INPP4B (inositol polyphosphate-4-phosphatase type II B)
- NARF (nuclear prelamin A recognition factor)
- LPIN1 (lipin 1)
- ENO1 (enolase 1)
- GCSH (glycine cleavage system protein H)
- IL2RA (interleukin 2 receptor subunit alpha)
- ALDH1B1 (aldehyde dehydrogenase 1 family member B1)
- NDST2 (N-deacetylase and N-sulfotransferase 2)
- LGALS8 (galectin 8)
- PUM3 (pumilio RNA binding family member 3)
- WDR43 (WD repeat domain 43)
- NTAQ1 (N-terminal glutamine amidase 1)
- GSDMD (gasdermin D)
- CMTM8 (CKLF like MARVEL transmembrane domain containing 8)
- UTP25 (UTP25 small subunit processome component)
- GNAQ (G protein subunit alpha q)
- DTNBP1 (dystrobrevin binding protein 1)
- FHIP2B (FHF complex subunit HOOK interacting protein 2B)
- TRIB2 (tribbles pseudokinase 2)
- SLC9B2 (solute carrier family 9 member B2)
- CDK4 (cyclin dependent kinase 4)
- PYHIN1 (pyrin and HIN domain family member 1)
- KICS2 (KICSTOR subunit 2)
- HPRT1 (hypoxanthine phosphoribosyltransferase 1)
- UCK2 (uridine-cytidine kinase 2)
- POLR1G (RNA polymerase I subunit G)
- NOP16 (NOP16 nucleolar protein)
- ARID5B (AT-rich interaction domain 5B)
